Set: PMC3541986-1746-6148-8-205-S2.xlsx-Down-regulated transcripts-Gene Symbol
Species: Homo sapiens
Database: Enrichr library Rummagene signatures
Study: PMC3541986
Set type: gene sets mined from supplementary tables of open-access papers
Resource: https://rummagene.com/

Labelled down (963):
TPM1, CAMTA1, ZNF207, DPEP3, ANO5, MYOZ3, USP17L8, UAP1, AMH, GPD2, SLC22A9, HNRNPH3, TSPAN17, MIOX, KRTAP10-8, KCNK16, FAHD1, POLR2E, DDX55, UFM1, COX11, USP17L10, GPX5, SLC28A1, PHC2,
NCF2, DERA, TNFSF12, KIAA0513, BUB1B-PAK6, CACHD1, DIPK2B, POLE3, BMP8A, TCAF2C, SUB1, FHL3, KRTAP10-2, CX3CL1, PPP1R10, CXCL11, SMTNL2, PTH2, PEX16, TFB1M, DARS1, VWA1, AZGP1, CRYBG2, CBLN4,
ASB13, CCDC6, IGSF21, EEF1A2, NECTIN1, OPN5, BARHL1, KRTAP10-10, SLC71A2, ATMIN, TESK2, USP17L27, RAB4B, L3MBTL1, NMUR1, LRIT2, TSPAN3, IDH3A, ADAMTS20, OR2AG2, TBL1X, AMIGO1, PANK3, UTP23, OGFOD3,
TTC1, TCAF2, BZW1, ERI1, CDT1, UGP2, HOXA9, ERGIC2, DNAJC7, HTR2A, GNG13, EDN1, ZFPM1, IPMK, RHBDL3, NPBWR1, ATRN, USP17L18, OLFM2, RBM48, TAF11, HACD4, NPR1, MANBA, EPDR1,
TEAD2, RAI1, GABBR1, SLC4A5, KRTAP10-11, FOXC2, SNCAIP, PRRG2, USP17L21, IMPA1, BROX, ZNF557, WNT1, DHX33, TMEM138, OSBPL6, PSMA8, HOXD4, CFAP91, MEGF11, TMPRSS7, FAR1, LIPA, ATP6V1H, CROT,
NOA1, RTF1, SCYL3, SLC37A3, RACGAP1, KRT71, MGST2, OR10J1, MALL, FGF16, BANF1, CAPZB, TNRC6A, DYNLL1, EEF1AKMT3, SLC37A2, IGDCC3, NOBOX, GTF2IRD2, ZNF558, OCRL, S100A14, USP17L20, CREBZF, OTULINL,
FKTN, KHSRP, KMT2A, PERP, UBAP2L, ISG20L2, GPR161, IRX6, AGXT, TBX5, CATSPERB, OTOP2, AK1, CCN4, USP17L3, RPS6KA5, TACR3, ATP6V0A2, C1D, CRELD1, VIM, SHTN1, SNX10, DNAI7, EIF4E2,
COL6A1, SLC22A10, EPB41, TRIM35, DHX32, CCR5, CFP, CLDND1, METTL3, PRR5L, GNG4, SGPL1, PIPOX, DPM1, GALNT17, MOG, INS, FEM1B, TMEM222, MGAT1, SLC13A1, RNF217, THOC3, TMPRSS6, IFITM5,
NIN, PIGO, TMPRSS3, CCDC51, PRKD1, CCNF, ZWILCH, SYNGR3, TM2D2, TOR3A, GPR84, TLX2, HOMER3, TSNAX, FAM174B, ADAM33, USP17L4, KRT75, RNF6, ABTB2, FASN, SCFD2, EXTL2, MFAP3, SDR42E1,
EIF2AK3, FGFBP3, UST, FCMR, KCNT1, WNT8B, CRHR1, REL, NAIP, PTPRR, ZSCAN29, EIF2B2, SLC12A2, PIP4K2A, PRLH, EFNA2, CPPED1, SETMAR, ASIC1, SLC44A4, OR1E3, POU2F3, RPL28, PADI1, BYSL,
SLC71A1, PLA2G2A, CPLANE2, CTXN3, PPP6C, USP17L2, TMEM64, OSM, SPNS3, TNFSF14, UBE2J1, SLC9A6, PDE4B, PCYOX1L, RPA1, CCNDBP1, BMP7, PITPNB, UBR7, CCL3, SCNN1G, SACK1A, MAN2A2, KIF2C, RCHY1,
CHST5, SMAD2, CPNE7, BLOC1S2, USP17L26, CAMKMT, CCR7, F2RL2, RFT1, TMBIM6, CACNG6, ATP11B, GPR19, SLC35D2, USP17L24, USP17L30, RBL1, GPN1, OR2AG1, CD99L2, MPZL2, ATP6V1B2, GTF2IRD2B, TSPO2, TRIML2,
OR1J4, TMEM54, SERPINA10, TTC4, MBNL1, SERPINA6, FGF13, MB21D2, CHD2, NSUN5P2, DRD3, PSIP1, UTP11, STAT5A, ICAM1, MRGPRF, ARHGAP9, BTBD1, SYCP3, SULT1C3, PPP1R21, CATIP, SCARF2, USP17L19, STRC,
SLC25A26, RNF11, CHAC1, ZSCAN5DP, JAKMIP3, TPO, CMBL, OFD1, SLC25A17, KYNU, USP17L22, RCOR1, OGA, ZNF184, DGKA, NPY, HTR3B, OR51G2, GALNT1, RAB32, GLIS1, ADGRG3, RHEB, HECTD1, SMARCC2,
BCO2, BRMS1L, ZSCAN10, ACSM5, MMP24, TBL1Y, TRMT5, GRTP1, RBM11, EMC7, UBL3, ACAN, RNF170, ARHGAP39, TMEM94, LMAN1L, DLST, NCKAP1L, TUBB4B, KBTBD13, FAM167A, STARD13, ANKRD23, GMIP, TRIM68,
TLCD4, H2BC13, MEX3D, CAMP, ROBO1, SLC66A1, FMO2, TOM1L1, LMBRD2, GDNF, ZBTB35, ANKRD49, PDZD4, MMP9, KIF11, INTS11, TMEM167A, PYGM, TSPAN18, TMEM38A, MTX3, EXO5, BPGM, GALNT11, CADM1,
BAG2, NOL11, FOXP3, PKM, ENPP6, MRPS7, TRPM6, PAIP2, TRAF3IP3, MTDH, SRR, DNAJC14, AURKA, SLC26A5, DGKE, PPP1R2P1, HSDL1, NPL, TMPRSS9, ATP2B1, SSBP1, KCNH3, USP17L15, UMOD, CAMKK1,
CDKN2C, FGFR1OP2, ZBTB7C, TAPBP, PGLYRP1, RAB31, TTC7A, GRM1, TMOD4, TRPM4, TUSC1, GSKIP, MLPH, MRPL39, ATP6V1G2, KNSTRN, ACVR2A, CARMIL3, SP7, FUNDC2, KCNG3, DNM1L, LIPG, PPM1A, JOSD2,
TBX19, FBN1, TRIM33, DOK3, ATP23, PLAC8L1, CCL3L3, TOX2, SYPL2, NDFIP2, LANCL1, SNX11, TMEM41B, SAMHD1, CNR2, MPL, PKNOX2, CHRNA4, HK3, USP17L11, UBE2F, CNIH1, PRDM14, RPP25, ADAM17,
GNAQ, S100A2, ADNP, APLNR, ATXN1, BTBD9, SPSB3, DCT, SGMS2, CHD9, PRKCQ, ZNRF4, PUDP, PHKB, RXFP2, SEMA4B, ASB16, CLCN1, SCNN1A, LGI3, ERCC8, TNFSF12-TNFSF13, ABR, PEX13, CUEDC1,
LRIT1, OR1E1, LRRC32, ABAT, INMT, ZNF414, DEDD, CAPZA2, MAB21L1, CCDC142, LHFPL3, PYGO1, CXCR3, SERPINI1, RBM17, G6PC1, CA5A, TTBK2, STX1B, CIB3, TNFRSF8, PIK3C3, RPIA, ZNF189, GNA15,
ABCG4, DNAJC5G, PGK1, MIER1, RNF144B, RND3, SSTR1, RAB8B, KRTAP10-12, NUS1, WARS1, SLC1A4, FERMT2, PDE6G, PGPEP1, MLF1, SPRY4, GLUD1, UBE2K, SLC36A2, SUOX, HTR3A, FECH, RBM34, SPAG8,
CBR4, GSDMC, BOLL, TCHP, MMP14, TRPV4, ADAM15, VGF, IGDCC4, BMP8B, PPP1R2, KLHL13, RAB33B, ANGPT2, SYF2, APBB3, GPR50, PLA2G1B, EGR4, ZSCAN5A, STRCP1, FBXL19, ATF5, CTDSPL2, TRPM7,
RPUSD1, WDR27, AGTPBP1, CPXM2, VAMP8, CCNQ, GPR4, SLC31A1, APOO, CSGALNACT2, RECQL5, BAZ1A, ELK1, SLC25A31, CAMK4, LCN2, DLGAP3, USP17L28, ZSCAN5B, IFNGR1, ATG4A, SLC25A40, DPF2, FOXH1, RASAL1,
USP17L5, LPP, MEDAG, MYRF, TMEM145, CYB561D1, ACVRL1, PSMD14, ZDHHC22, CDK7, DGKI, PDLIM7, DNAJC18, DYRK2, PHLDB1, GABRE, CSPG4, LRRC8E, USP17L25, PDCD1, CBR3, NFYB, ZNF879, ANAPC16, KNG1,
LAX1, YTHDF1, AFMID, TMEM174, UBE2L3, MAPDA, ANO9, BCORL1, TMEM184C, ANKHD1, PPIL3, ERP44, EPC2, ARHGAP18, ZNRF2, STC2, NCBP1, SLC16A3, DTX3L, RECQL, LMAN1, HUWE1, FRZB, KBTBD2, KRTAP10-5,
PAK6, FBXO7, KLHDC3, EXOC3L1, ZSCAN5C, NSUN5, GPR12, PANK2, MKRN2, RAD51C, AP1G2, NEU2, CXCR4, BGLAP, EXOC5, SH3BP5L, CLEC6A, KLHL7, GTPBP3, GPX6, NAIF1, STK10, TOPBP1, SALL4, MRAP,
MED12, SLC35F2, MYADML2, NALF2, G6PC2, DPEP2, SUPT20H, MEA1, MAST1, NRGN, ESRRB, B3GNT7, PITPNA, TMEM9B, GIN1, CAPN3, HEATR5B, SDSL, DMRT2, ACVR1, CNOT7, CHRNE, FAM151B, CLN6, RBX1,
EPO, SNAP25, TM7SF3, OTOG, DOK1, PPP1R2B, CYP26C1, EVC, HGH1, DNA2, EPHX1, LINC02210-CRHR1, FRMD6, NFKBID, BTBD2, VWA7, KCNQ3, TRIM50, HOXC5, CENPH, SLC7A3, CCNG2, CYP24A1, NOP16, REPS1,
USP17L12, GRID1, BTBD10, SLC33A2, TMEM45B, TMEM39A, DISP2, WASHC2A, CAPN12, WASHC2C, ANKRD10, OTOP1, BPIFB2, BARD1, USP17L1, FANCA, HIVEP2, YIPF2, GSTK1, SMYD5, ADAM22, KIAA0825, S100A16, OCIAD2, BIRC5,
RBM39, SLC27A4, DMXL2, ATP7B, ATP2A1, VEGFD, MTCL2, LHFPL2, RBM41, LGALS8, CPLX3, TGIF1, USP17L17, KCNJ15, ERC1, USP17L6P, MRTFB, CMTM6, EIF2S2, HOXB7, PIANP, E2F1, RFX2, ATN1, TINF2,
ERGIC1, HYI, ARHGAP22, KRTAP10-1, APH1B, SLIT2, DOCK11, OR6K3, CDK16, PNCK, ACER3, KRR1, TENT5B, TMEM50A, GRID2, HOXA10, FASTKD2, SYN3, CHST6, PSTPIP2, RAD52, ACE, AKTIP, VIPR1, ANKRD13C,
GFRA3, GLUD2, LNX2, PFKFB1, MCOLN1, OR1J2, TMBIM4, LRRC28, FANCL, SCUBE3, GPR6, SMCO1, SHOX2, CD70, ARSB, IRF3, RCSD1, KRTAP10-3, RNF13, RP1, CD99, SLC22A25, HHEX, KAT2B, MAMDC4,
IL1A, IFT122, LUZP1, TRIM32, POPDC2, CASP8AP2, DDIT4L, RAD9B, CSMD1, CORO2A, A4GNT, HTR4, AKIRIN1, CDADC1, POGLUT1, ERRFI1, CACNA1G, TMEM53, SLTM, DSCC1, IFNGR2, KLHL4, SDC2, LDHA, PPIB,
SNAI3, ATL3, GIPR, GJC2, NFIL3, ANKHD1-EIF4EBP3, HOXA3, NUP160, MOGAT2, CENPI, XKRX, GLCCI1, RAB12, SDF2, LSM6, CCL3L1, DAZAP1, PDLIM3, AGK, RDX, F13A1, GPR83, SIX2, C1QTNF7, SOX8,
SUSD4, STAT3, FAM8A1, SLC5A11, USP17L7, TMEM40, EVI5, TUBGCP5, TACSTD2, SLC66A3, KRTAP10-6, C1GALT1C1, ATF4, USP17L13, TFRC, RASL10B, TET1, PEX2, AMPD1, RHOG, GPR180, RIMS3, SMC2, SLC8A3, ASPH,
SAAL1, TBK1, SMPD3, CD207, F7, POLK, GIPC3, PRSS38, PPARD, UBE2G1, STK32C, CCL18, ATP8B3, DPP9, PGPEP1L, KCNK15, IL1B, KPNA3, ZNF639, ITM2C, ADSL, FOXN1, NFIC, APOB, REM2,
SYNGR4, CACNG4, PUS7, CTNNB1, STRBP, PPID, DLL1, TECR, ATCAY, ARPP21, KRTAP10-4, AMD1, ABCA4, CNDP1, CYP2S1, UBE2L5, STK26, ASPHD2, SMYD2, ZNF274, PSMB11, CENPT, CHFR, EYA1, GDAP1,
PITX2, ADORA2A, STK24, IRF6, PPP3CA, ZPLD1, TRIM24, USP17L29, SULT1C4, RTP2, SGO1, KRTAP10-9, ETNPPL
